Organism: Homo sapiens
Source: Enrichr library PFOCR Pathways 2023
Set type: genes read from a pathway figure of a published paper
Resource: https://pfocr.wikipathways.org/

Genes (40):
- SRPRB (SRP receptor subunit beta)
- SND1 (staphylococcal nuclease and tudor domain containing 1)
- GSN (gelsolin)
- RPL23 (ribosomal protein L23)
- HSPA1A (heat shock protein family A (Hsp70) member 1A)
- TP53 (tumor protein p53)
- COMT (catechol-O-methyltransferase)
- ANXA11 (annexin A11)
- CFL1 (cofilin 1)
- YWHAQ-PS3
- ALDH2 (aldehyde dehydrogenase 2 family member)
- PHB1 (prohibitin 1)
- NOS2 (nitric oxide synthase 2)
- C2 (complement C2)
- MYOF (myoferlin)
- VCL (vinculin)
- KARS1 (lysyl-tRNA synthetase 1)
- STIP1 (stress induced phosphoprotein 1)
- RAN (RAN, member RAS oncogene family)
- LMNA (lamin A/C)
- TPD52 (tumor protein D52)
- CASP3 (caspase 3)
- TFRC (transferrin receptor)
- RAB21 (RAB21, member RAS oncogene family)
- POLM (DNA polymerase mu)
- ALDOA (aldolase, fructose-bisphosphate A)
- ANXA1 (annexin A1)
- YWHAQ (tyrosine 3-monooxygenase/tryptophan 5-monooxygenase activation protein theta)
- VIM (vimentin)
- SEPTIN7 (septin 7)
- TES (testin LIM domain protein)
- MYH9 (myosin heavy chain 9)
- FDPS (farnesyl diphosphate synthase)
- PPAT (phosphoribosyl pyrophosphate amidotransferase)
- CAT (catalase)
- FASN (fatty acid synthase)
- EPCAM (epithelial cell adhesion molecule)
- GRB10 (growth factor receptor bound protein 10)
- TGM2 (transglutaminase 2)
- PKM (pyruvate kinase M1/2)

Gene set: PMC7565308 F5
Study: PMC7565308
